Organism: Homo sapiens
Source: Harmonizome dataset MotifMap Predicted Transcription Factor Targets
Set type: transcription factor
Association: target gene-transcription factor associations predicted using known transcription factor binding site motifs
Measurement: association by computational motif search

Genes (1):
- FGF8 (fibroblast growth factor 8)

Gene set: dlx3
distal-less homeobox 3. Many vertebrate homeo box-containing genes have been identified on the basis of their sequence similarity with Drosophila developmental genes. Members of the Dlx gene family contain a homeobox that is related to that of Distal-less (Dll), a gene expressed in the head and limbs of the developing fruit fly. The Distal-less (Dlx) family of genes comprises at least 6 different members, DLX1-DLX6. Trichodentoosseous syndrome (TDO), an autosomal dominant condition, has been correlated with DLX3 gene mutation. This gene is located in a tail-to-tail configuration with another member of the gene family on the long arm of chromosome 17. Mutations in this gene have been associated with the autosomal dominant conditions trichodentoosseous syndrome and amelogenesis imperfecta with taurodontism. [provided by RefSeq, Jul 2008] (NCBI Entrez Gene Database, 1747)
